PMC3342058 F2
Homo sapiens, Enrichr library PFOCR Pathways 2023

Study: PMC3342058
Set type: genes read from a pathway figure of a published paper
Resource: https://pfocr.wikipathways.org/

Genes (9):
CD27, CD28, CD52, CD70, CD80, CD86, CTLA4, ICOS, MTOR
